Spleen
Homo sapiens, miEAA, miRWalk Organs mature

microRNAs (2):
- hsa-miR-34a-5p
- hsa-miR-7-5p
